# muscle alpha-actinin binding

Organism: Homo sapiens
Source: Harmonizome dataset GO Molecular Function Annotations 2015
Set type: molecular function

Interacting selectively and non-covalently with muscle isoforms of actinin. Muscle alpha-actinin isoforms are found in skeletal and cardiac muscle and are localized to the Z-disc. (Gene Ontology, GO_0051371)

Genes (9):
- LDB3 (LIM domain binding 3)
- MYPN (myopalladin)
- NRAP (nebulin related anchoring protein)
- PALLD (palladin, cytoskeletal associated protein)
- PDLIM2 (PDZ and LIM domain 2)
- PKD2 (polycystin 2, transient receptor potential cation channel)
- PKD2L1 (polycystin 2 like 1, transient receptor potential cation channel)
- SYNPO2 (synaptopodin 2)
- TTN (titin)

Link: http://amigo.geneontology.org/amigo/term/GO:0051371
